# spondylometaphyseal dysplasia with cone-rod dystrophy

Organism: Drosophila melanogaster
Source: Alliance of Genome Resources disease annotations
Evidence codes: IEA electronic annotation

A spondylometaphyseal dysplasia characterized by postnatal growth deficiency, profound short stature, rhizomelia with bowing of the lower extremities, platyspondyly with anterior vertebral protrusions, progressive metaphyseal irregularity and cupping with shortened tubular bones, and early-onset progressive visual impairment associated with a pigmentary maculopathy and electroretinographic evidence of cone-rod dysfunction that has material basis in homozygous or compound heterozygous mutation in the PCYT1A gene on chromosome 3q29.

Associated genes (2):
- Pcyt1 (Phosphocholine cytidylyltransferase 1): implicated via orthology, IEA based on PCYT1A (Hsa)
- Pcyt2 (Phosphocholine cytidylyltransferase 2): implicated via orthology, IEA based on PCYT1A (Hsa)

Identifier: DOID:0112300
Synonyms: SMD-CRD; SMDCRD; spondylometaphyseal dysplasia-cone-rod dystrophy syndrome
Parent terms: is a autosomal recessive disease; is a spondylometaphyseal dysplasia; is a retinitis pigmentosa
